Organism: Gallus gallus
Source: Gene Ontology annotations
Aspect: biological process
Evidence codes: IEA electronic annotation

Genes annotated directly (1):
- BMP4 (bone morphogenetic protein 4): involved in, IEA

GO term: negative regulation of glomerulus development
Any process that decreases the rate, frequency or extent of glomerulus development, the progression of the glomerulus over time from its initial formation until its mature state. The glomerulus is a capillary tuft surrounded by Bowman's capsule in nephrons of the vertebrate kidney.
Identifier: GO:0090194
Parent terms: is a negative regulation of kidney development; is a regulation of glomerulus development
Regulates: negatively regulates glomerulus development
